# lipid carrier activity

Organism: Escherichia coli K-12
Source: Gene Ontology annotations
Aspect: molecular function
Evidence codes: IEA electronic annotation

Directly binding to a specific lipid and delivering it either to an acceptor molecule or to a specific location.

Genes annotated directly (1):
- lplT (lysophospholipid transporter): enables, IEA

Further genes annotated to more specific terms (8):
lptA, lptC, mlaB, mlaD, mlaE, mlaF, msbA, wzxE

Identifier: GO:0005319
Parent terms: is a molecular carrier activity
Child terms with annotated genes: lipid transfer activity (6); intramembrane lipid carrier activity (2)
